# ENO1

Organism: Saccharomyces cerevisiae
Source: YeastEnrichr library PPI Hubs BioGRID 2018
Set type: interaction partners of the named gene

Genes (51):
ACT1 AIM4 ARD1 CCT6 CDC43 DHH1 ENO1 GIS2 GLC7 HMT1 IQCB1 IRC20 IXR1 LTE1 MAD2 MID1 MLP1 MLP2 MMM1 MMS22 MSK1 NAB2 PAT1 PET9 PKC1
POR1 PUF3 RPC82 RPN1 RPN10 RPN11 RSP5 SAM50 SBP1 SCP160 SMT3 SPO12 SRP54 SSB1 SSB2 SSC1 TDH3 TMA46 TOM1 TPM1 TRK1 UBC UBP3 ULP1 ULP2
URN1
